PMC8972054-MSB-18-e10682-s012.xlsx-Dataset EV2-CDK11A CDK11A
Homo sapiens, Enrichr library Rummagene kinases

Study: PMC8972054
Set type: gene sets mined from supplementary tables of open-access papers
Resource: https://rummagene.com/

Genes (183):
VWA7, ABCA7, CLASRP, IFFO1, DHRS4L2, BBS1, TMEM132A, NECAB3, U2AF2, PNPLA6, GOLGA1, AOC3, REEP2, IL17RC, SLC35H1, IRF9, GALE, CAMTA2, CUL7, PHLDB3, IL10RB, LZTR1, ARFGAP2, PMVK, SYNE4,
MAN2C1, SCAMP3, AOX1, PMF1, MTG2, RIT1, CD320, PACS1, MRPS15, MEMO1, ECI1, ENTREP3, PHF1, CISD3, LLGL2, PCBP4, ROGDI, CTSK, TMEM120A, DIXDC1, GNB5, PTK7, SUPT16H, INPP5K, ABCB6,
RAVER1, CUL9, CRYGS, DHRS4, MTF1, IPO4, MIF4GD, POLD1, UNC13D, PPP3CB, MEGF8, VARS2, DTX3, LAT, GDI1, STX5, TUBGCP6, PRKAG1, SIPA1, NOP2, FES, FLOT2, TERB1, BAIAP2L2, MTARC1,
CCNDBP1, THAP3, PPP1R37, WDR90, CHRNB1, AOC2, CALML4, PSMG1, TRIM14, NDST2, PIP4K2B, TRIM65, CCDC138, MBD1, HMCES, TRAF7, SIRT7, EPN1, SLC35A2, COX14, GTF2A2, TBCD, SFXN5, WSB2, CTNNAL1,
TM2D3, MRI1, SLC44A4, HSH2D, DHRS4L1, SUOX, LAMTOR3, AKAP8, ORAI3, FAM50A, JMJD7, RABIF, MPZL3, SLC27A5, ANKRD39, TUT1, SLC9B2, ARHGEF25, TSFM, SCRIB, VARS1, RHOT2, BRIP1, PLEC, MAP2K7,
RSKR, EFNA4, NOLC1, DMTN, DENND4B, HNRNPUL1, NOL7, MNMIP1, TOMM40, MLH3, DMPK, SIDT2, IRAK1, PRKACA, RRM1, PLEKHG5, VCPKMT, NPDC1, PLPPR2, NXF1, PRICKLE3, PMF1-BGLAP, ABTB1, GNB3, GAA,
XRN1, AMDHD2, ZNF8, TOPORS, SSH3, DONSON, RAB5B, CCNA2, ZNF410, SPAG7, RGL2, UNC119, PYROXD2, SLC39A5, ARHGAP45, USP21, GPN2, DEF6, MAP4K2, RABL6, HDAC10, DIAPH1, SORT1, OGG1, TAGLN,
MYO1C, CARD9, CYB561D1, MAD1L1, CRELD1, PHTF1, USF2, CNOT12
